Gene list: GOBP_MEMBRANE_DEPOLARIZATION_DURING_CARDIAC_MUSCLE_CELL_ACTION_POTENTIAL
Species: Homo sapiens
Database: MSigDB 2026.2.Hs, GO biological process
Description: membrane depolarization during cardiac muscle cell action potential
Exact source: GO:0086012

Members (24):
CACNA2D1 ATP1A2 SLMAP ANK3 SCN5A CACNA1D CAV3 CACNA1G SPTBN4 KCNJ2 ANK2 SCN1B SCN3B CACNB2 SCN4B RANGRF HCN2 CACNA1C HCN4 SLC8A1 TRPM4 CAMK2D MIR208A SCN2B
